microRNA set: CCUUCAU
Species: Mus musculus
Database: miEAA, miRBase Seed family mature

microRNAs (1):
- mmu-miR-205-5p
